# L-malate dehydrogenase (quinone) activity

Organism: Pseudomonas aeruginosa PAO1
Source: Gene Ontology annotations
Aspect: molecular function
Evidence codes: IDA direct assay; IEA electronic annotation; IMP mutant phenotype

Catalysis of the reaction: (S)-malate + a quinone = oxaloacetate + a quinol. Vitamin K (menaquinone) and several other quinones can act as acceptors.

Genes annotated directly (2):
- mqoA (malate:quinone oxidoreductase): enables, IEA
- mqoB (malate:quinone oxidoreductase): enables, IDA PMID:12480887; IMP PMID:12480887; IEA

Identifier: GO:0008924
Parent terms: is a malate dehydrogenase activity; is a oxidoreductase activity, acting on the CH-OH group of donors, quinone or similar compound as acceptor
